# negative regulation of T-helper 2 cell cytokine production

Organism: Bos taurus
Source: Gene Ontology annotations
Aspect: biological process
Evidence codes: IEA electronic annotation

Any process that stops, prevents or reduces the frequency, rate or extent of T-helper 2 cell cytokine production.

Genes annotated directly (1):
- TBX21 (T-box transcription factor 21): involved in, IEA

Identifier: GO:2000552
Synonyms: negative regulation of Th2 cell cytokine production
Parent terms: is a negative regulation of T cell cytokine production; is a negative regulation of type 2 immune response; is a regulation of T-helper 2 cell cytokine production
Regulates: negatively regulates T-helper 2 cell cytokine production
